C11orf87 (Homo sapiens): relations recorded in MSigDB transcription factor motif sets

C11orf87 has its expression controlled by ATF1; ATF2; ATF3; ATF4; CREB1; E4F1; ITGAL; JUN; MYOD1; MYOG; NFE2; PAX4; REPIN1; SMAD3; SMAD4; TCF3; UBP1.